Gene list: GOCC_NEURON_SPINE
Species: Homo sapiens
Database: MSigDB 2026.2.Hs, GO cellular component
Description: neuron spine
Exact source: GO:0044309

Members (178):
PDLIM4, NR1D1, SRGAP2, ARC, DAGLA, SHANK1, PTEN, GIPC1, LPAR1, FMR1, ICAM5, DNAJB1, ATP6AP2, NEURL1, GRM5, GRID1, GPER1, ITSN1, APBA1, GRIA3, ADGRB1, ADORA1, ITPKA, DGKI, KCND2,
MAPT, PPP1R9B, NLGN4X, STRN, ARHGAP32, PPFIA1, SEPTIN11, ANKS1B, SYNDIG1, DTNBP1, GABRA1, NEGR1, DLG4, SHANK2, GRIN2A, KIF3B, CNIH2, ABHD17A, FARP1, CTTNBP2, HAP1, PPP1CC, SRGAP2B, GRIA4, APP,
MT3, APBA3, ITGB1, NRGN, CLCN2, LRRC7, IGF2BP1, BAIAP2, NLGN2, CD3E, HIP1R, ARFGEF2, CDK5R1, PPP1CA, KCNA4, NLGN4Y, ABHD17C, HPCA, SIPA1L1, GABRG2, ATP1A2, ARF4, STRN4, EPHA4, KCND1,
NLGN1, NGFR, DLG3, DIP2A, OPHN1, BCR, ALS2, LAMA2, CRYAB, IQSEC2, ARHGAP44, KCNN2, GRIA1, FXR1, FRMPD4, KCNJ2, PRRT2, APBA2, ABHD17B, PSD, FBXO2, PRKAR2B, ABI2, RGS7BP, GPM6A,
PTPRO, AKAP5, LRRC4C, MYL7, ZMYND8, NTRK2, EEA1, NTSR1, BLOC1S6, SYT11, CFL1, PPP3CA, MTMR2, GRIN1, TANC2, EEF2K, TENM2, PALM, EPHB2, LZTS3, TRPV1, GABRB2, CPEB4, GRID2, SEZ6,
GRIA2, RGS14, SLC1A1, CDKL5, CRIPT, HOMER1, DNM3, KCND3, SLC9A5, MYH10, MAP1B, RHOA, SYNPO, CAMK2A, FCGR2B, KCNC3, PTCHD1, DRD2, DRD1, GPHN, PALMD, ASIC2, MPP2, SHANK3, ATP2B2,
GABBR1, ZNF804A, SRGAP2C, DDN, STX4, GABRB3, DVL1, SLC8A2, SHISA8, TACR3, CTTN, ABI3, NOS1, SLC8A3, P2RX6, SHISA9, SHISA7, ABR, OPRD1, GRM3, LZTS1, ACTN2, SORCS2, SHISA6, RPH3A,
PPFIA2, ZDHHC12, DOCK10
